Phenotype: haltere sclerite
Species: Drosophila melanogaster
Database: FlyBase phenotype annotations (phenotypic class, or the anatomical structure affected)
Description: A sclerite at the base of the haltere that bears the metathoracic spiracle, and the metathoracic papillae (FBbt:00004409).
Identifier: FBbt:00004787
Parent terms: is a sclerite; is a ventral ectoderm derivative; part of metathoracic pleurum

Genes whose perturbation gives this phenotype (1):
- tsh (teashirt): tsh<ae-1> PMID:11681617
